Organism: Mus musculus
Source: Alliance of Genome Resources curated wild-type expression
Aspect: anatomical structure
Further genes annotated only to more specific terms: 484

Genes expressed here (2):
- Foxf1 (forkhead box F1): (TS15, knock-in reporter) PMID:11943666
- Tbx3 (T-box 3): (TS17, RNA in situ) PMID:21924257

Structure: respiratory system mesenchyme
Identifier: EMAPA:35968
Parent terms: is a embryo mesenchyme; part of respiratory system
Child terms with annotated genes: tracheal diverticulum mesenchyme (3); trachea mesenchyme (76); nasopharynx mesenchyme (4); bronchus mesenchyme (56); lung mesenchyme (456)
